ARV1 (Homo sapiens): relations recorded in MSigDB transcription factor motif sets

ARV1 has its expression controlled by MYOG; STAT6; TCF3.